Regulator: ARNT2 (aryl hydrocarbon receptor nuclear translocator 2)
Organism: Homo sapiens
Source: RegNetwork

Targets (6):
ARNT, ARNT2, EPAS1, HIF1A, NPAS4, USP7
